microRNA set: cellular response to wortmannin (GO:1904568)
Species: Rattus norvegicus
Database: miEAA, GO Annotations indirect mature

microRNAs (10):
- rno-miR-29b-3p
- rno-miR-203a-3p
- rno-miR-150-5p
- rno-miR-433-3p
- rno-miR-29a-3p
- rno-miR-7a-5p
- rno-miR-93-5p
- rno-miR-206-3p
- rno-miR-34a-5p
- rno-miR-7b
